SKMLCK (myosin light chain kinase 2)
Homo sapiens, KEA3, The Kinase Library library

Content: substrates predicted from peptide-array kinase motifs

Predicted substrates (805):
FMNL2, TRIM3, ZNF598, ETV1, EML3, CRY1, BIN2, MAST4, STAR, UBR5, BMP2K, RB1, RAP1GAP, ARMC1, SON, MEX3D, PYGO2, ITPRID2, CORO7, MEN1, PTDSS2, MEPCE, ZNF219, MCF2L, WT1,
MARK3, BORCS6, HOXB4, REM1, BTK, ABL1, AKAP17A, DENND1B, MYL9, SACK1G, CASKIN2, MYD88, USP13, PHC2, CHERP, PABIR2, RPL28, CHORDC1, NUMA1, EPB41L2, MYOM1, MICAL3, PBRM1, PHETA1, ARHGAP31,
RASGRP2, AKAP13, ZC3H14, KIF14, CLK4, BRWD1, UHRF1, ORAI1, BRSK2, TANC2, AQP5, ARHGAP22, CADPS, PRKD3, LRRFIP2, FOSL2, TRPM7, MUC16, TPH2, PABIR1, WDR44, RTN4, RIMS3, SALL3, SPIRE1,
KDM2B, RLIM, CNOT12, MEF2D, ITCH, POM121C, NAV2, USP40, ATP11C, GP1BA, PLXDC2, BCLAF3, DLC1, PPFIBP2, EPSTI1, TEF, RAI1, DRD4, PHF3, AKAP12, LEMD3, RIMS1, SCRIB, ASH1L, RARA,
RTKN, KCNN2, DENND2B, GABRB3, HMGB1, RCSD1, KLF16, CDK9, ATP2B1, CCDC9, RPRD2, POLR3C, DMXL2, FGD1, NHSL1, KDM3A, SMARCB1, ARPC2, ATXN10, TPPP, HPS5, DDA1, RECQL4, NUCB2, APOBEC3G,
CENPF, MICALL1, ANTXR1, ZC3H18, MORC3, WNK1, TPH1, ANKRD35, STMN2, C2CD2, RBM8A, DOCK1, P2RY2, NCAPD3, KDM3B, PRR36, AFAP1L2, OSBPL10, PLEC, HEATR5A, PLCG2, SETMAR, PHF2, HSD17B11, DENR,
CCDC88B, LASP1, BCAR3, RPL15, ADGRL1, IRS1, ROCK2, UVRAG, ANKRD34B, TRPC5, NEK4, MARCHF7, SYNPO2L, MICAL1, HIRIP3, MPHOSPH8, DSN1, CCNYL1, CUX1, GRIN1, HNRNPA1L2, SPAG1, JPT1, CABLES1, PRPF38B,
DEPDC5, PPP2R5C, GUCA1B, ARHGAP15, BIVM, TMEM100, CEP170B, GTF3C1, CAMKK1, REM2, MKI67, KIF2A, SACK1B, KCTD8, PARD6G, FBXO42, TNS4, RASD2, MAP1S, ADAM15, PPIP5K2, GABRB1, MACIR, ATAD5, ATG4D,
KMT2C, WDR26, GTF3C2, RNF25, BRWD3, SHTN1, FAM110A, NELFA, MAST1, SPAST, RABGAP1L, THEMIS2, ADRA1D, RASAL3, FNBP1L, NOL8, STX6, FAM50A, BBX, DOCK7, PIK3CD, AQP2, PELI1, PLEKHA6, POMZP3,
MPIG6B, PRR14L, ACIN1, PLEKHG2, SLC8B1, SLC9A3, CDR2, IRF2BPL, LNPEP, SLC14A2, DPYSL5, PCNT, CDK16, CCNY, ADRB2, ATXN2, AGAP1, MLPH, STAT2, RGS18, HEG1, BCL9L, NUDC, PLEKHM2, AURKC,
ICE1, PRKAG2, CCM2L, NCF1, STX1A, MYH15, DGKZ, UACA, KLC1, RARG, SRRM2, MLXIPL, ZBTB44, LTF, FGD3, CENPC, SCARF1, LUZP1, DCLRE1A, FMNL3, SH2D5, ZNF516, HSP90AB1, CRACD, PTPN7,
ARAP3, CDC42EP4, ZNF267, PHF24, BOD1L1, RGS3, ANKRD34A, CENPA, DLG5, HEXD, ISCU, ZSWIM8, SYT17, PITPNM2, PDE3B, TUSC2, SRSF10, DOCK5, IER3, KAT5, CLDN23, MPLKIP, MSANTD4, POLE, SCLT1,
IRAG1, ARHGEF17, PDGFRB, PALB2, LRRC40, PPP1R10, INF2, ANK1, PRKDC, RMI1, KSR1, NCOA6, GRK7, TOR4A, SH3PXD2A, ANKRD26, MVD, VTN, SRSF7, SRRM1, GRID2IP, CAMSAP2, RUNX2, MAGED2, KCNK2,
ZFYVE19, DENND2C, GYS1, RNF208, FUBP3, USP10, PPP1R12A, RHOA, MYO9B, SHANK3, PAPOLG, MAP3K7, PPFIA3, AGAP2, SLK, CRTC1, FCHSD2, TICAM2, ECD, SAMSN1, ING5, TTC7A, NKD2, DSP, CSF2RB,
LRP4, RNF31, NDC80, DYNC1LI1, GIT2, ERCC6, PLIN1, INTS1, SIPA1L3, BAHD1, ZNF609, LARP1, NCAPH, PDE4D, TDRD3, IMMT, POM121, PITPNM1, NUCB1, DOCK2, VIPR1, TRMT1L, ATF7, ZFP36L2, IRS2,
CAMK2G, STRADA, CDC25A, RPL13A, WDFY3, SPEG, ATF7-NPFF, RFFL, PHLDB1, NOP2, RNF111, CACNA1C, ZNF212, SSH1, CLDN5, KLC4, SETD2, RGS14, KCNJ16, PCM1, MIS18BP1, CTTN, RGS10, CHGB, PDE3A,
HTT, PRRC2A, RNF213, BLNK, SYTL1, SETD5, ATRX, DGUOK, EVL, ERF, SLA2, USP6NL, HASPIN, PLIN5, CDK18, BAZ2A, TBC1D5, NOX5, RNF223, STAG2, PLEKHA5, SENP7, CARD11, ETV5, FNBP1,
PIKFYVE, SRCIN1, PIGR, RBM6, NAB1, JOSD1, NEO1, NHS, NCOR1, MAP2, RUNDC1, GDPD5, TUBGCP2, ARHGAP20, ESR2, PPHLN1, ALKBH5, GAS2L1, ALYREF, SYNC, PCLO, PRDM2, HAUS8, SSH2, CHGA,
SASH1, RUNX3, ZNF513, HECTD1, LARP7, PHKA2, AREL1, PIGX, RERE, P3H3, ABCA7, KATNIP, NADK, PAK5, INVS, ZFP91, WWC2, PLPP7, CARMIL1, EPB41L3, MTMR10, ARHGEF5, DMXL1, ASPM, BZW1,
SART1, ZNF337, AVL9, HSPB6, MRTFA, FKBP15, ALS2, HIPK2, PATL1, SPEN, ARHGAP17, SRCAP, XAF1, KLC2, KHSRP, GPSM2, IRF2BP1, LIPE, ITPR1, SPN, LMNA, SACK1H, DENND5B, WASF2, SRC,
PDE1C, CCR7, SNRK, PHC3, NFATC4, GATA6, PLCD3, NBEAL1, CLIC6, CDCA5, ECT2, SLC6A2, SCYL2, KCNAB2, CTNNB1, EHBP1L1, EPS8, ZZEF1, TRA2A, SRSF2, SMCHD1, NFATC2, EXOC3L4, JMJD6, DCBLD1,
KIF2B, LRRC41, GNA13, ZNF704, DPP8, VEPH1, TERF2IP, NF2, CTNND1, YWHAZ, RASSF1, PRKCA, DEF6, LYST, TSC22D2, CBX3, TTN, BAG6, EI24, BRPF1, YWHAG, SLF2, GLI3, INCENP, EPB41L4B,
RNF168, CBY1, BRCA1, ATR, OBSCN, ADGRG1, CAD, GFPT1, GRWD1, NIFK, RND3, PGM1, GFPT2, LAMTOR4, TRA2B, RAP1A, EPS8L3, SMARCC1, SLITRK4, RACGAP1, CCDC86, SH3RF3, TMEM237, IRF2BP2, CTDSPL2,
APC, NCBP1, SCAF1, SGPP1, KIAA1217, KIF20B, KMT2A, SCN5A, RTF1, MPRIP, ATP1A1, MARK1, TKFC, PIK3C3, PAK4, GJD2, ASPHD1, KIAA1614, DIDO1, UBA1, CCDC120, ARHGEF11, ULK1, ADCY6, ACTL8,
MYLK2, PKD1, PALM2AKAP2, DTL, MYO18A, GPR15, RC3H1, WDHD1, SNIP1, TAF15, CIT, ARFGAP1, TH, KCNQ1, COL16A1, MYH7, ITGB1BP1, FBXO41, PTPN14, PTBP1, OSBPL11, ADD1, PLEKHG3, TCOF1, CRYBG1,
ZNF106, MYO10, CDK12, DENND2A, CFTR, SH3KBP1, HLCS, GPR161, BAZ1B, JUP, MYOM3, ALDOC, SYNE1, KIAA1671, YTHDC1, KRCC1, PDE7B, RAB18, HIF1A, ARHGAP21, GPATCH2, VDR, ADRB1, GLI2, UBR1,
KMT2D, KNL1, KCNK9, NIBAN1, SIK2, KIF13B, PLXNC1, TBX15, PDZD2, GTSE1, MYCN, PDLIM5, CRACR2B, PIANP, SHROOM3, STARD8, TP53, FUNDC2, HNRNPA1, RBM15B, NDE1, TTC39B, CIC, RET, NAA38,
NET1, SH3D19, ADGRG7, PHLPP2, AEBP2, ESR1, CDCA2, TENT2, FOXO1, AURKB, PKN2, KAT6A, SRGAP3, TJP3, RASSF6, LMO7, CHD1, ARHGAP23, TPGS1, CAMK2A, SNRPA, ARHGEF12, DHX9, HERC1, SYNJ1,
PRKD1, SIPA1L1, YJU2B, GTF2I, RAI14, PDS5B, KCNAB1, SH2D3A, MAP7D1, HNRNPA3, RIF1, UIMC1, PPP1R26, FRYL, ZFP36L1, VANGL1, RUFY1, MYL12B, SH3GL3, GPR174, TRIT1, GAS7, MAP3K4, NGEF, ZC3HAV1,
RASAL2, THRAP3, MYO9A, OTOP3, WWC3, CCDC80, PRAM1, EPS8L2, ARCN1, PCNX1, CDK13, CDC25B, GRN, CPSF7, KCTD15, SETD1A, CPSF1, KIDINS220, LIN9, RIMS2, MEX3C, RASSF4, SCN7A, YWHAB, CTR9,
KIF15, TACC2, CDC27, DPYSL2, SF3B1, TNS1, WDR62, PAK6, RASSF8, KIF16B, BEGAIN, CRYBG3, TRPS1, NF1, NUFIP2, PANK4, EXOSC2, RSBN1, KIF2C, KCTD5, SOX9, PDLIM4, STK10, KCNK13, KIF23,
CAMK2D, PRPF40A, MAST2, MYL12A, MTUS1, MIDEAS, POLR1E, KLC3, PRKAR2B, TRPC6, DHX29, HNRNPL, MITF, GRIP2, DVL2, TRIP10, FBXO22, CDC42EP1, NCOR2, GNA12, EPB41, KIF1C, NIN, RBM15, FHOD3,
LATS2, NAV1, SLAIN2, STMN1, CDCA8
